Organism: Arabidopsis thaliana
Source: AGRIS AtRegNet

Confirmed direct targets, PMID 26556796 (1):
- FRU (FER-like regulator of iron uptake)

Transcription factor: RHL41 (AT5G59820)
